GO term: protein tetramerization
Species: Caenorhabditis elegans
Database: Gene Ontology annotations
Description: The formation of a protein tetramer, a macromolecular structure consisting of four noncovalently associated identical or nonidentical subunits.
Identifier: GO:0051262
Synonyms: protein tetramer assembly; protein tetramer biosynthesis; protein tetramer biosynthetic process; protein tetramer formation
Parent terms: is a protein complex oligomerization
Child terms with annotated genes: protein homotetramerization (1)
Aspect: biological process
Evidence codes: IEA electronic annotation

Genes annotated directly (1):
- cst-1 (Serine/threonine-protein kinase cst-1 37kDa subunit): involved in, IEA

Further genes annotated to more specific terms (1):
- crtc-1 (CREB-regulated transcription coactivator 1 homolog)
